secretory IgA immunoglobulin complex
Bos taurus, Gene Ontology annotations

A polymeric IgA immunoglobulin complex that is complexed with one chain of secretory component (SC). Polymeric IgA is present in mucosal areas, having been transported via a transcytosis mechanism in mucosal epithelial cells relying on the polymeric Ig receptor, a portion of which then remains bound to the polymeric IgA as secretory component.

Identifier: GO:0071751
Synonyms: secretory IgA antibody; sIgA antibody
Parent terms: is a polymeric IgA immunoglobulin complex
Aspect: cellular component
Evidence codes: IEA electronic annotation; ISS sequence or structural similarity

Genes annotated directly (1):
- PIGR (polymeric immunoglobulin receptor): part of, IEA; ISS
